Isodicentric Chromosome 15 Syndrome
Homo sapiens, Enrichr library DisGeNET

Set type: genes associated with a disease
Resource: https://www.disgenet.org

Genes (22):
- CDK5R1 (cyclin dependent kinase 5 regulatory subunit 1)
- COPS2 (COP9 signalosome subunit 2)
- DCAF7 (DDB1 and CUL4 associated factor 7)
- DLGAP2 (DLG associated protein 2)
- DMD (dystrophin)
- GABRA5 (gamma-aminobutyric acid type A receptor subunit alpha5)
- GABRB3 (gamma-aminobutyric acid type A receptor subunit beta3)
- GABRG3 (gamma-aminobutyric acid type A receptor subunit gamma3)
- HTC2 (hypertrichosis 2 (generalized, congenital))
- IGHV1-12 (immunoglobulin heavy variable 1-12 (pseudogene))
- MCPH1 (microcephalin 1)
- NEFM (neurofilament medium chain)
- PLP1 (proteolipid protein 1)
- PRDM9 (PR/SET domain 9)
- PRNP (prion protein (Kanno blood group))
- PTGES3 (prostaglandin E synthase 3)
- RRAS (RAS related)
- SNRPN (small nuclear ribonucleoprotein polypeptide N)
- TBPL1 (TATA-box binding protein like 1)
- TMED10 (transmembrane p24 trafficking protein 10)
- TPT1 (tumor protein, translationally-controlled 1)
- TYRP1 (tyrosinase related protein 1)
